# RUFY1

Organism: Homo sapiens
Source: Harmonizome dataset Pathway Commons Protein-Protein Interactions
Set type: interacting protein
Association: protein-protein associations from low-throughput or high-throughput protein-protein interaction data
Measurement: association by data aggregation

RUN and FYVE domain containing 1. This gene encodes a protein that contains a RUN domain and a FYVE-type zinc finger domain. The encoded protein binds to phosphatidylinositol-3-phosphate (PI3P) and plays a role in early endosomal trafficking, tethering and fusion through interactions with small GTPases including Rab4, Rab5 and Rab14. Alternatively spliced transcript variants encoding multiple isoforms have been observed for this gene. [provided by RefSeq, Dec 2011] (NCBI Entrez Gene Database, 80230)

Genes (482):
ABI1, ABR, ACAP2, ACSF2, ADRM1, AGK, ANAPC7, ANKFY1, ANXA6, ANXA9, AP1S1, AP2A1, AP2A2, AP2B1, AP2M1, AP3B1, AP3D1, AP3M1, AP3S1, APPL2, ARAF, ARAP3, ARCN1, ARF6, ARFGEF1,
ARFGEF2, ARFRP1, ARHGAP1, ARHGAP17, ARHGAP18, ARHGAP8, ARHGEF1, ARHGEF10L, ARHGEF2, ARHGEF26, ARL15, ARL2, ARL5A, ARL6IP1, ARL8B, ATG3, ATP6V0C, ATP6V1A, ATP6V1B2, ATP6V1C2, ATP6V1D, ATP6V1E1, ATP6V1H, ATR, BAIAP2,
BCAP31, BIN1, BLOC1S1, BLOC1S2, BLOC1S4, BMX, BNIP1, CAB39, CALM1, CALR, CASK, CCT8, CDC23, CDC42, CDC42BPB, CDC42BPG, CDC42SE2, CDIPT, CDK1, CDK11A, CDK5, CHEK1, CHMP6, CHP1, CIB1,
CISD2, CKAP5, CLASP2, CLCN7, CLN5, CLPB, CLTA, COG3, COG4, COG5, COPB1, COPB2, COPE, COPG1, COPZ1, CPLX1, CSNK1D, CSNK2A2, CTSA, CUX1, DCTN2, DGKQ, DIAPH1, DNM1L, DOCK1,
DOCK5, DOP1B, DTNBP1, DUSP3, DYNC1I2, DYNC1LI1, DYNC1LI2, DYNLL1, DYNLRB1, ECSIT, EGFR, EHD1, EHD4, ELMO3, EPB41L2, EPB41L5, EPHA3, EPHB2, ERBB3, ERBIN, ERGIC1, ERGIC2, ERLIN2, EXOC1, EXOC2,
EXOC3, EXOC4, EXOC5, EXOC6, EXOC7, EXOC8, EXPH5, FERMT1, FGD3, FGD4, FIG4, FLII, FNBP1L, GADD45GIP1, GALC, GAPVD1, GBA1, GBF1, GDI2, GIT2, GM2A, GNA11, GNAQ, GOLGA7, GOLIM4,
GOLPH3, GOLPH3L, GOLT1B, GOPC, GOSR1, GOSR2, GPRC5A, GRIK4, GRTP1, GSK3B, GTPBP1, HAUS1, HAUS3, HAX1, HCK, HGS, HIP1, HIP1R, HLA-B, HOOK1, HOOK2, HTT, ILK, IRF9, IST1,
ITPK1, ITSN2, JAK1, KHDRBS1, KIF11, KIF5B, KLC1, KLC2, KLC4, KNTC1, LAMP1, LAMP2, LAMTOR3, LANCL1, LEMD3, LIN7C, LRBA, LSG1, LYN, MAD2L1, MAP1S, MAP2K2, MAP2K3, MAP2K4, MAPK1,
MAPK13, MAPK14, MAPK3, MAPK8, MAPKAPK2, MCM2, MOB1B, MON2, MOSPD2, MTOR, MVB12A, MVP, MYO6, MYOF, NAAA, NAGLU, NAPA, NAPG, NCAPG, NCSTN, NEDD1, NEK6, NEK9, NEU1, NF1,
NF2, NIBAN2, NKIRAS2, NRAS, NSF, NUDC, OSBP, OSBPL11, OSBPL3, OSBPL8, OXSR1, PACSIN2, PCTP, PCYOX1, PDCD4, PDS5A, PDS5B, PDZD8, PGAM5, PHLDA2, PHLDA3, PIAS2, PICK1, PIK3R1, PIK3R4,
PITPNA, PITPNM1, PLA2G4A, PLEK2, PLEKHA1, PLEKHF2, PLIN3, PMF1, PPM1B, PPP1CA, PPP2R1B, PPP2R2A, PPT1, PRKAA1, PRKAB1, PRKAG1, PRKAR2A, PRKDC, PSAP, PSEN1, PSME4, PTK2, PTK2B, PTP4A1, PTPN1,
PTPN6, PTPN9, RAB13, RAB14, RAB18, RAB1A, RAB1B, RAB20, RAB21, RAB25, RAB2A, RAB35, RAB3GAP2, RAB43, RAB4A, RAB5A, RAB5B, RAB7A, RAB8A, RAB9A, RABEP1, RABL2A, RAC1, RALA, RALB,
RANBP1, RANGAP1, RAP1A, RAP1GDS1, RAP2B, RB1, RBX1, REPS1, RHEB, RHOA, RHOF, RHOG, RHOT1, RHOT2, RIC8A, RIN1, RINT1, RMND1, ROCK1, RPS6KA1, RPS6KA3, RPS6KA4, RPS6KA5, RRAS, RRAS2,
RSU1, SACM1L, SART3, SCAMP1, SCAMP2, SCAMP3, SCAMP4, SCARB2, SCFD2, SCYL1, SDF4, SEC22B, SEC31A, SEC61A1, SEC61B, SEC61G, SEL1L, SELENBP1, SEPTIN10, SEPTIN11, SEPTIN2, SEPTIN7, SEPTIN8, SEPTIN9, SFT2D2,
SGK3, SH2D3A, SH3BP1, SH3GL2, SH3GLB1, SH3GLB2, SHD, SIGMAR1, SKP1, SLC30A9, SMAD2, SMAD4, SMC1A, SMC3, SMC4, SNAP23, SNAP29, SNAPIN, SNF8, SNTB2, SNX1, SNX12, SNX13, SNX14, SNX15,
SNX17, SNX2, SNX27, SNX3, SNX4, SNX5, SNX6, SNX7, SNX8, SNX9, SPC25, STAM, STARD7, STAT1, STAT3, STAT5A, STAT5B, STAT6, STEAP3, STK38, STK39, STOML2, STX12, STX17, STX18,
STX3, STX4, STX5, STX7, STXBP2, STXBP3, SYK, SYNJ2BP, TAGLN2, TAOK1, TAOK3, TAP1, TAP2, TBC1D1, TBC1D10B, TBC1D15, TBC1D17, TBC1D4, TBC1D9B, TCF3, TELO2, TGFBRAP1, TJP2, TLN1, TM9SF1,
TMED1, TNFAIP8, TNK1, TRAPPC3, TRAPPC4, TRAPPC5, TRIM28, TSC1, TSG101, TTC19, TTI1, TUBGCP2, TXLNA, UBC, UBD, UNC93B1, URGCP, USE1, USO1, USP9X, VAC14, VAMP3, VAPA, VAPB, VASP,
VPS11, VPS16, VPS18, VPS25, VPS26A, VPS28, VPS29, VPS33A, VPS33B, VPS35, VPS36, VPS37B, VPS39, VPS45, VPS51, VPS52, VRK1, VTA1, WASH2P, WASHC4, WASHC5, WDFY1, WDFY3, WLS, XPO4,
XPO7, XPOT, YIF1A, YKT6, ZFPL1, ZW10, ZWILCH

Link: http://www.ncbi.nlm.nih.gov/gene/80230
